# interleukin-9-mediated signaling pathway

Organism: Sus scrofa
Source: Gene Ontology annotations
Aspect: biological process
Evidence codes: IBA biological aspect of ancestor; IEA electronic annotation

The series of molecular signals initiated by interleukin-9 binding to its receptor on the surface of a target cell, and ending with the regulation of a downstream cellular process, e.g. transcription.

Genes annotated directly (1):
- IL9R (interleukin 9 receptor): involved in, IBA; IEA

Genes annotated directly: involved in, IEA (5):
- JAK1 (Janus kinase 1)
- IL2RG (interleukin 2 receptor subunit gamma)
- JAK3 (Janus kinase 3)
- STAT5A (signal transducer and activator of transcription 5A)
- IL9 (interleukin 9)

Identifier: GO:0038113
Synonyms: IL-9-mediated signaling pathway; interleukin-9-mediated signalling pathway
Parent terms: is a cytokine-mediated signaling pathway; part of cellular response to interleukin-9
